common variable immunodeficiency 2
Rattus norvegicus, Alliance of Genome Resources disease annotations

A common variable immunodeficiency that has material basis in heterozygous, homozygous, or compound heterozygous mutation in the TNFRSF13B gene, which encodes the transmembrane activator and CAML interactor (TACI), on chromosome 17p11.2.

Identifier: DOID:0081145
Synonyms: antibody deficiency due to TACI defect; CVID2; HYPOGAMMAGLOBULINEMIA DUE TO TACI DEFICIENCY
Parent terms: is a autosomal dominant disease; is a autosomal recessive disease; is a common variable immunodeficiency
Evidence codes: IEA electronic annotation

Associated genes (1):
- Tnfrsf13b (TNF receptor superfamily member 13B): implicated via orthology, IEA based on TNFRSF13B (Hsa)
